Gene list: Uridine-5'-Diphosphate
Species: Homo sapiens
Database: Harmonizome dataset DrugBank Drug Targets
Link: http://www.drugbank.ca/drugs/DB03435
Set type: drug
Association: protein-drug associations by manual literature curation
Measurement: association by literature curation

Genes (7):
B3GAT3, GYG1, CMPK1, GLT6D1, B3GAT1, EXTL2, ABO
